# SAGOPILONE

Organism: Homo sapiens
Source: DGIdb

Targets (15):
- TUBB (tubulin beta class I): modulator; ChEMBL
- TUBB2B (tubulin beta 2B class IIb): modulator; ChEMBL
- TUBB1 (tubulin beta 1 class VI): modulator; ChEMBL
- TUBA1A (tubulin alpha 1a): modulator; ChEMBL
- TUBA1B (tubulin alpha 1b): modulator; ChEMBL
- TUBA3E (tubulin alpha 3e): modulator; ChEMBL
- TUBB8 (tubulin beta 8 class VIII): modulator; ChEMBL
- TUBB4B (tubulin beta 4B class IVb): modulator; ChEMBL
- TUBB4A (tubulin beta 4A class IVa): modulator; ChEMBL
- TUBA1C (tubulin alpha 1c): modulator; ChEMBL
- TUBA4A (tubulin alpha 4a): modulator; ChEMBL
- TUBB2A (tubulin beta 2A class IIa): modulator; ChEMBL
- TUBB3 (tubulin beta 3 class III): modulator; ChEMBL
- TUBA3C (tubulin alpha 3c): modulator; ChEMBL
- TUBB6 (tubulin beta 6 class V): modulator; ChEMBL
